microRNA set: TMEM131L
Species: Homo sapiens
Database: miEAA, miRTarBase mature

microRNAs (26):
hsa-miR-5007-3p, hsa-miR-606, hsa-miR-744-5p, hsa-miR-20a-5p, hsa-miR-3163, hsa-miR-98-5p, hsa-miR-26b-5p, hsa-miR-5092, hsa-miR-3150b-5p, hsa-miR-548az-5p, hsa-miR-526b-3p, hsa-miR-519d-3p, hsa-miR-93-5p, hsa-miR-106b-5p, hsa-miR-20b-5p, hsa-miR-4684-5p, hsa-miR-335-3p, hsa-miR-3675-3p, hsa-miR-17-5p, hsa-miR-548n, hsa-miR-513b-3p, hsa-miR-216b-5p, hsa-miR-106a-5p, hsa-miR-3150a-5p, hsa-miR-4724-5p,
hsa-miR-548t-5p
